Organism: Homo sapiens
Source: ChEA3 tissue library, innate immunity
Content: genes co-expressed with the factor in samples of this tissue

Co-expressed genes (300):
GMIP RAPGEF1 FMNL1 DCAF15 PRKCD UNC13D EHBP1L1 DNM2 SIRPA AP2A1 TOR4A AGPAT3 TRAF7 PITPNM1 ZBTB7B MAP3K11 TFE3 DPP9 ZMIZ2 ZNF384 SH3BP1 FLII SPI1 PPP1R18 PCNX3
ARAP1 TMEM127 TSC22D4 WDTC1 STAT6 PXN VPS37C C2CD2L PRKACA TMEM214 CSNK1G2 LRP10 PTPN23 GNAI2 MBOAT7 LRCH4 PIP5K1C CTDNEP1 MOGS IQSEC2 WBP2 NACC1 DENND4B SLC4A2 DGKZ
WIPF1 ATF6B MYPOP TBC1D10B ITGAX ZNF710 ARRB2 IQSEC1 MLLT6 TEX261 ESRRA GGA3 ARHGDIA CYB5R3 PGAP6 MAN2B1 WASF2 PIEZO1 APOBR SYVN1 PLXND1 EML3 ANXA11 FBRS SH2B1
SYMPK PFN1 HDAC10 TIRAP WAS G6PD TMEM259 TMEM164 FAM120A MYH9 MAP2K7 NCOR2 INPPL1 INO80E MYO1C WWP2 ZNF385A ATP6AP1 PLD2 ZYX CLPTM1 VAC14 IKBKB GPSM3 VASP
INTS1 RNPEP MINK1 PCBP1 PDE4A ABCC3 GRK6 STXBP2 ATP13A1 KDM5C ATP6V0C CLCN7 MYO1F TLN1 ZSWIM4 WDR1 ZBTB47 ZNF865 ARHGEF1 NCKAP5L ZNF646 RAB5C TRAPPC14 ZDHHC5 NKIRAS2
RFX1 SSH3 EFHD2 GRK2 GNA12 ZNF319 PNKD OGDH SZRD1 FERMT3 NBEAL2 PPP1R12C CAPN1 MED25 IMPDH1 TRAPPC10 ARRB1 RAVER1 FLNA NDOR1 SIPA1 CRTC2 EMILIN2 CXCL16 BAHD1
RXRA RELT LGALS9 PPP6R1 CAPN15 PLBD2 SUSD6 PNPLA6 ARAF FOXO4 SLC15A3 REXO1 PRR14 CSK WDR81 BCKDK ACTN4 PLIN3 SETD1B NRROS RAB1B PLCB2 RAB43 PTPRJ MGRN1
SPINT1 HMGXB3 RNPEPL1 ADAM8 ETV6 CHPF2 GSK3A ATP11A ST3GAL2 SH3BP2 SREBF1 TYK2 GGA1 SLC6A6 DOK3 TCIRG1 CIC SMCR8 PIP4P1 SCAF1 KLF16 EME2 RP11-274B21.4 ARHGEF2 PLCB3
TMEM94 ZBTB45 ABCC1 USB1 PACSIN2 LZTR1 ASAP1 SPHK2 SRF VDR FURIN MAP4K2 RP11-291L22.9 AP3D1 BICRA SSH1 MED15 GNB2 ICOSLG SLC9A1 UPF1 GAK ATOSB MCM3AP LIMK1
COLGALT1 NPLOC4 ZNF513 MAP7D1 VPS11 CSF1R NUP62 PI4KA ANAPC2 KCNC3 CORO1B KDM8 HMG20B ZXDC MRTFA MLX NIBAN2 ATG2A ADCY7 SUFU TPP1 KIF1C E2F4 HSF1 ILRUN
ZDHHC8 FBXW5 MNT ITPK1 SF3A1 PTPRE MAPKAPK3 SLC43A2 CTD-3214H19.4 SLC12A9 ADPGK CYP2S1 IL17RA CHFR KLF13 TAOK2 ZSWIM8 NR1H2 ATP2A3 USP19 ABR PITPNA MFSD12 MICAL1 DCLRE1B
PHETA2 RP11-2C24.9 LCP1 IL13RA1 CPT2 ELF4 TADA2B ALDH3B1 SEC16A MARK2 SACK1H GAS2L1 CLN3 NATD1 CERS2 TEPSIN KCNAB2 MLXIP GALNS PLEKHM1 ARHGAP31 PPM1M TRAPPC12 SRPRA TBC1D2B

Transcription factor: CAMTA2 (calmodulin binding transcription activator 2)
